GO term: linear vestibuloocular reflex
Species: Rattus norvegicus
Database: Gene Ontology annotations
Description: A vestibular reflex by which a response to a linear acceleration stimulus begins with an afferent nerve impulse from a receptor in the otolith and ends with the compensatory action of eye muscles. Signaling never reaches a level of consciousness.
Identifier: GO:0060007
Parent terms: is a vestibular reflex
Aspect: biological process
Evidence codes: ISO sequence orthology

Genes annotated directly (1):
- Slitrk6 (SLIT and NTRK-like family, member 6): acts upstream of or within, ISO
